GO term: regulation of ARF protein signal transduction
Species: Xenopus tropicalis
Database: Gene Ontology annotations
Description: Any process that modulates the frequency, rate or extent of ARF protein signal transduction.
Identifier: GO:0032012
Parent terms: is a regulation of small GTPase mediated signal transduction
Regulates: regulates ARF protein signal transduction
Aspect: biological process
Evidence codes: IBA biological aspect of ancestor; IEA electronic annotation

Genes annotated directly (3):
- arfgap1 (ADP ribosylation factor GTPase activating protein 1): involved in, IBA
- git2 (G protein-coupled receptor kinase interacting ArfGAP 2): acts upstream of or within, IEA | involved in, IBA
- git1 (G protein-coupled receptor kinase interacting ArfGAP 1): acts upstream of or within, IEA | involved in, IBA

Genes annotated directly: acts upstream of or within, IEA (15):
- psd4 (pleckstrin and Sec7 domain containing 4)
- fbxo8 (F-box protein 8)
- psd3 (pleckstrin and Sec7 domain containing 3)
- arfgef1 (ARF guanine nucleotide exchange factor 1)
- cyth3 (cytohesin 3)
- iqsec3 (IQ motif and Sec7 domain 3)
- gbf1 (golgi brefeldin A resistant guanine nucleotide exchange factor 1)
- arfgef2 (ARF guanine nucleotide exchange factor 2)
- iqsec2 (IQ motif and Sec7 domain 2)
- cyth1 (cytohesin 1)
- iqsec1 (IQ motif and Sec7 domain 1)
- arfgef3 (ARFGEF family member 3)
- cyth2 (cytohesin 2)
- cyth4 (cytohesin 4)
- psd (pleckstrin and Sec7 domain containing)
